Organism: Mus musculus
Source: MSigDB 2026.2.Mm, Mammalian Phenotype Ontology

Members (146):
Clec4a2, Ifnb1, E2f1, Dusp1, Il21r, Il21, Gadd45b, Cblb, Cd276, Il1r2, Ncf2, Tlr4, Nfe2l2, Ins2, Pgap3, Mapk3, Edil3, Dusp22, Nos2, Fas, Sit1, Tnfsf10, Btla, Cytl1, Dnase1,
Lrch1, Mir125a, Lgals1, Ash1l, Zc3h12d, Ptprn, Tnfrsf1a, Bsg, Irak3, Apoe, Fasl, Ikzf4, Tnfrsf1b, Ackr4, Il27, Mbp, Pglyrp1, Rnf128, Lrp3, Pdcd1lg2, Lbr, Il9r, C9orf72, Icos, Ifngr1,
Fpr2, Ptprz1, Hcst, E2f2, Syt7, Cd59a, Tusc2, Cd74, Il27ra, Ptprc, Lepr, Ecm1, Tlr7, Coro1a, Fcgr2b, Nrros, Cx3cr1, Il2rb, Rasgrp1, Tnip1, Nudt7, Vwf, Pparg, Mtus1, Ighm,
Mta2, Il25, Cd86, Dusp14, Map4k1, Tmem178, Ngfr, Fyn, Cd55, Vtcn1, Sod3, Lgals9, Thop1, Cd28, Pdcd1, Il2, Zap70, Cd300lf, Cd200, Cd247, Hrh3, Polb, C1qtnf3, Cd19, Trex1,
Il4, Tigit, Nfil3, Aire, Cd274, Vdr, Lyn, Sh2b3, Cyp19a1, Ifng, Avil, Cd38, H2-T23, Mcph1, Socs3, Ffar2, Lat, Tlr5, Mir140, Mog, Tbc1d10c, Usp25, Fen1, Pecam1, Bcl2l11,
Btn2a2, AA467197, Ccr7, C1qtnf6, Ifih1, Il1r1, Mpo, Nr3c1, Il6st, Cd44, Entpd7, Hr, Mr1, Cntf, Muc19, Cxcl10, Mmp2, Scarf1, Vsig4, Foxp3, Selp

Set: MP_INCREASED_SUSCEPTIBILITY_TO_AUTOIMMUNE_DISORDER
greater likelihood that an organism will develop disease characterized by production of antibodies that react with host tissues or immune effector cells that are autoreactive to endogenous peptides
Exact source: MP:0005350
